microRNA set: Zfp317
Species: Mus musculus
Database: miEAA, miRTarBase mature

microRNAs (23):
- mmu-miR-10a-5p
- mmu-miR-10b-5p
- mmu-miR-1195
- mmu-miR-124-3p
- mmu-miR-17-5p
- mmu-miR-190a-5p
- mmu-miR-3089-5p
- mmu-miR-3102-5p
- mmu-miR-323-5p
- mmu-miR-339-5p
- mmu-miR-34a-5p
- mmu-miR-34b-5p
- mmu-miR-34c-5p
- mmu-miR-449a-5p
- mmu-miR-449b
- mmu-miR-449c-5p
- mmu-miR-466q
- mmu-miR-5135
- mmu-miR-665-3p
- mmu-miR-706
- mmu-miR-744-5p
- mmu-miR-7b-5p
- mmu-miR-804
